# nuclear pore outer ring

Organism: Candida albicans SC5314
Source: Gene Ontology annotations
Aspect: cellular component
Evidence codes: IBA biological aspect of ancestor; IEA electronic annotation

A subcomplex of the nuclear pore complex (NPC) that forms the outer rings of the core scaffold, a lattice-like structure that gives the NPC its shape and strength. In S. cerevisiae, the two outer rings each contain multiple copies of the following proteins: Nup133p, Nup120p, Nup145Cp, Nup85p, Nup84p, Seh1p, and Sec13p. In vertebrates, the two outer rings each contain multiple copies of the following proteins: Nup133, Nup160, Nup96, Nup75, Nup107, Seh1, Sec13, Nup43, Nup37, and ALADIN. Components are arranged in 8-fold symmetrical 'spokes' around the central transport channel. A single 'spoke', can be isolated and is sometimes referred to as the Nup84 complex (S. cerevisiae) or the Nup107-160 complex (vertebrates).

Genes annotated directly (1):
- CAALFM_C306440WA (FG-nucleoporin): part of, IEA

Genes annotated directly: part of, IBA (5):
CAALFM_C205220CA NUP84 NUP85 SEC13 SEH1

Identifier: GO:0031080
Synonyms: Nup107-120 complex; Nup107-160 complex; Nup84 complex
Parent terms: is a nuclear protein-containing complex; part of nuclear pore
